Organism: Rattus norvegicus
Source: Gene Ontology annotations
Aspect: biological process
Evidence codes: ISO sequence orthology

Genes annotated directly (3):
- Rbp4 (retinol binding protein 4): involved in, ISO
- Tp63 (tumor protein p63): acts upstream of or within, ISO
- Fgf10 (fibroblast growth factor 10): acts upstream of or within, ISO

GO term: female genitalia morphogenesis
The process in which the anatomical structures of female genitalia are generated and organized.
Identifier: GO:0048807
Parent terms: is a genitalia morphogenesis; part of female genitalia development
